# cochlea morphogenesis

Organism: Homo sapiens
Source: Harmonizome dataset GO Biological Process Annotations 2025
Set type: biological process
Association: gene-biological process associations from curated gene annotations
Measurement: association by literature curation

The process in which the cochlea is generated and organized. (Gene Ontology, GO_0090103)

Genes (14):
DCANP1, HOXA1, HPN, MYO3A, MYO3B, NECTIN1, NECTIN3, NEUROG1, PAX2, POU3F4, SOX9, TBX1, TBX18, TIFAB

Link: http://amigo.geneontology.org/amigo/term/GO:0090103
